Organism: Mus musculus
Source: Alliance of Genome Resources disease annotations
Evidence codes: IEA electronic annotation

Associated genes (1):
- Tgfbi (transforming growth factor, beta induced): implicated via orthology, IEA based on TGFBI (Hsa)

Disease: Reis-Bucklers corneal dystrophy
An epithelial-stromal TGFBI dystrophy that is characterized by recurrent erosions and irregular geographic opacification located in the cornea, proteinaceous deposits in the anterior stroma and subepithelium, and progressive early vision loss, and has material basis in heterozygous mutation of transforming growth factor beta-induced gene located in chromosome 5q31.1, which encodes keratoepithelin. Abnormalities lead to increased protein deposition and disruption especially of Bowman's membrane of the cornea.
Identifier: DOID:0060453
Synonyms: anterior limiting membrane dystrophy type I; CDB1; CDRB; corneal dystrophy of Bowman layer, type 1; corneal dystrophy of Bowman layer, type I; corneal dystrophy, Reis-Bucklers type
Parent terms: is a epithelial-stromal TGFBI dystrophy
